# TG(18:2(9Z,12Z)/18:2(9Z,12Z)/18:4(6Z,9Z,12Z,15Z))

Organism: Homo sapiens
Source: Harmonizome dataset HMDB Metabolites of Enzymes
Set type: metabolite
Association: protein-metabolite associations by manual literature curation
Measurement: association by literature curation

Genes (34):
CES1, CETP, MOGAT2, MOGAT1, CPT1A, LIPE, APOA4, DGAT1, LIPF, PNPLA4, PNPLA3, MOGAT3, APOA1, PNLIPRP1, LIPC, APOB, PNLIPRP2, PNLIP, CPT2, LPL, LIPA, APOA5, CPT1B, CD36, APOC3,
MGLL, APOE, SLC27A1, PLB1, LIPG, CEL, DGAT2, MTTP, P4HB

Link: http://www.hmdb.ca/metabolites/HMDB52630
